Signature: Leukemia_Chng06_33genes
Species: Homo sapiens
Database: GeneSigDB
Description: Table 3. Genes with unique expression profile in CLL The top 10 up- and down-regulated genes plus other genes of interest are shown. For all probes  P < .001.
Tissue: Leukemia
Study organism: Human
Platform: Affymetrix human genome U133 (HG-U133A and HG-133B)
Source paper: PMID 16804116, Table31

Genes (31):
H2BC21, ADAM28, CDKN2C, ALOX5, RNF43, NR4A1, SIRT5, NEK2, ESYT1, MYO1E, BUB1, CDKN1C, NET1, SIK3, BCL2L1, ANK1, FOSB, AE000661.28, BIRC5, BCL2, CDKN1A, EGR1, BIK, MAD2L1, CDC20,
H2BC5, CDK1, XBP1, BID, P4HA2, ZAP70
